Organism: Homo sapiens
Source: Harmonizome dataset GO Cellular Component Annotations 2025
Set type: cellular component
Association: gene-cellular component associations from curated gene annotations
Measurement: association by literature curation

Genes (9):
- EID3 (EP300 interacting inhibitor of differentiation 3)
- NSMCE1 (NSE1 component of SMC5/6 complex)
- NSMCE2 (NSE2 SUMO ligase component of SMC5/6 complex)
- NSMCE3 (NSE3 component of SMC5/6 complex)
- NSMCE4A (NSE4A component of SMC5/6 complex)
- SLF1 (SMC5/6 complex localization factor 1)
- SLF2 (SMC5/6 complex localization factor 2)
- SMC5 (structural maintenance of chromosomes 5)
- SMC6 (structural maintenance of chromosomes 6)

Gene list: Smc5-Smc6 complex
A conserved complex that contains a heterodimer of SMC proteins (Smc5p and Smc6p, or homologs thereof) and several other proteins, and is involved in DNA repair and maintaining cell cycle arrest following DNA damage. In S. cerevisiae, this is an octameric complex called Mms21-Smc5-Smc6 complex, with at least five of its subunits conserved in fission yeast and humans. (Gene Ontology, GO_0030915)
Link: http://amigo.geneontology.org/amigo/term/GO:0030915
